nucleoside metabolic process
Homo sapiens, Harmonizome dataset GO Biological Process Annotations 2015

The chemical reactions and pathways involving a nucleoside, a nucleobase linked to either beta-D-ribofuranose (a ribonucleoside) or 2-deoxy-beta-D-ribofuranose, (a deoxyribonucleoside), e.g. adenosine, guanosine, inosine, cytidine, uridine and deoxyadenosine, deoxyguanosine, deoxycytidine and thymidine (= deoxythymidine). (Gene Ontology, GO_0009116)

Link: http://amigo.geneontology.org/amigo/term/GO:0009116
Set type: biological process

Genes (201):
ACACA, ACACB, ACLY, ACOT7, ACP3, ADA, ADA2, ADCYAP1, ADK, ADSL, ADSS1, ADSS2, AGXT2, AHCY, AHCYL1, AHCYL2, AICDA, AK1, AK2, AK3, AK5, AK9, ALDOA, AMD1, AMPD3,
APIP, APOBEC1, APOBEC2, APOBEC3C, APOBEC3F, APOBEC3G, APOBEC3H, APRT, ATIC, ATP5F1A, ATP5F1B, ATP5F1C, ATP5F1D, ATP5F1E, ATP5MC1, ATP5MC2, ATP5MC3, ATP5ME, ATP5MF, ATP5MG, ATP5MGL, ATP5PB, ATP5PD, ATP5PF, ATP5PO,
ATP6V0A1, ATP6V0A2, ATP6V0A4, ATP6V1A, ATP6V1B1, ATP6V1B2, ATP7A, BAD, BHMT, BHMT2, BPNT1, CAD, CDA, CHCHD10, CMPK1, COASY, CROT, CTNS, CTPS1, CTPS2, DCAKD, DCK, DCTD, DERA, DGUOK,
DHFR2, DHODH, DMAC2L, DNMT3A, DNMT3B, DNPH1, DPYD, DPYS, DUT, ENPP1, ENPP4, ENTPD4, ENTPD5, ERH, FIGNL1, FXN, GMPR2, GMPS, GNMT, GUK1, HMGCR, HPRT1, IMPDH1, IMPDH2, LDHC,
MACROD1, MACROD2, MAPDA, MAT1A, MAT2A, MAT2B, MCCC2, MCEE, MLYCD, MRI1, MSH2, MT-ATP6, MT-ATP8, MT-CO1, MTAP, MTHFR, MTO1, NADK, NDUFS1, NIPSNAP2, NME1, NME3, NME4, NME5, NME6,
NME7, NME8, NME9, NSF, NT5C, NT5C1A, NT5C2, NT5C3A, NT5E, NT5M, NUDT18, NUDT7, NUDT9, OARD1, OCLN, OSGEP, OSGEPL1, PANK1, PANK2, PANK3, PANK4, PAPSS1, PAPSS2, PDE6A, PDE6B,
PKLR, PNP, PPAT, PPCDC, PPCS, PRKAG2, PRPS2, PRTFDC1, PTGDR, QTRT1, QTRT2, RP2, SLC25A13, SLC25A25, SLC26A1, SLC26A2, SLC35B2, SLC35B3, STOML2, SULT1A1, SULT1A2, SULT1B1, SULT1C2, SULT1C4, SULT1E1,
SULT2A1, SULT2B1, SULT4A1, SURF1, TCIRG1, TEFM, TGFB1, TK1, TK2, TP53RK, TRMT61B, TYMP, TYMS, UCK1, UCK2, UCKL1, UMPS, UPB1, UPP1, UPP2, UPRT, UQCRB, UQCRC1, UQCRC2, UQCRH,
VPS9D1
